RAS signaling downstream of NF1 loss-of-function variants
Homo sapiens, Harmonizome dataset Reactome Pathways 2024

Link: https://reactome.org/PathwayBrowser/#/R-HSA-6802953
Set type: pathway
Association: protein-pathway associations from curated pathways
Measurement: association by literature curation

Genes (7):
HRAS, NF1, SPRED2, KRAS, SPRED3, SPRED1, NRAS
